Organism: Homo sapiens
Source: miEAA, miRTarBase mature

microRNAs (11):
- hsa-miR-557
- hsa-miR-19b-3p
- hsa-miR-33a-5p
- hsa-miR-130b-3p
- hsa-miR-98-5p
- hsa-miR-3680-3p
- hsa-miR-450b-5p
- hsa-miR-507
- hsa-miR-33b-5p
- hsa-miR-93-5p
- hsa-miR-129-5p

microRNA set: HEG1
